GO term: saccharopine dehydrogenase (NAD+, L-glutamate-forming) activity
Species: Mus musculus
Database: Gene Ontology annotations
Description: Catalysis of the reaction: L-saccharopine + H2O + NAD+ = L-glutamate + allysine + H+ + NADH.
Identifier: GO:0047131
Parent terms: is a saccharopine dehydrogenase activity
Aspect: molecular function
Evidence codes: IDA direct assay; IEA electronic annotation; ISO sequence orthology

Genes annotated directly (1):
- Aass (aminoadipate-semialdehyde synthase): enables, IDA PMID:10567240; IEA; ISO
